Compound: MPEP
Species: Homo sapiens
Database: DSigDB
Evidence: PubChem bioassay activity

Targets (13):
- CYP2C19 (cytochrome P450 family 2 subfamily C member 19): Potency 7.9433 uM
- THPO (thrombopoietin): Potency 1.0 uM
- PRKN (parkin RBR E3 ubiquitin protein ligase): Potency 2.9093 uM
- CYP2C9 (cytochrome P450 family 2 subfamily C member 9): Potency 10.0 uM
- ATAD5 (ATPase family AAA domain containing 5): Potency 8.1961 uM
- NPC1 (NPC intracellular cholesterol transporter 1): Potency 5.8048 uM
- TP53 (tumor protein p53): Potency 12.5893 uM
- PKM (pyruvate kinase M1/2): Potency 25.1189 uM
- CYP1A2 (cytochrome P450 family 1 subfamily A member 2)
- RAB9A (RAB9A, member RAS oncogene family): Potency 5.0119 uM
- TDP1 (tyrosyl-DNA phosphodiesterase 1): Potency 29.8554 uM
- SMN2 (survival of motor neuron 2, centromeric): Potency 12.5893 uM
- EHMT2 (euchromatic histone lysine methyltransferase 2): Potency 19.9526 uM
